GO term: aldehyde dehydrogenase (NAD+) activity
Species: Pseudomonas aeruginosa PAO1
Database: Gene Ontology annotations
Description: Catalysis of the reaction: an aldehyde + H2O + NAD+ = a carboxylate + 2 H+ + NADH.
Identifier: GO:0004029
Parent terms: is a aldehyde dehydrogenase [NAD(P)+] activity
Child terms with annotated genes: L-glutamate gamma-semialdehyde dehydrogenase (NAD+) activity (1); succinate-semialdehyde dehydrogenase (NAD+) activity (1); betaine-aldehyde dehydrogenase (NAD+) activity (2); phenylacetaldehyde dehydrogenase (NAD+) activity (3); formaldehyde dehydrogenase (NAD+) activity (2); benzaldehyde dehydrogenase (NAD+) activity (1); 5-carboxymethyl-2-hydroxymuconic-semialdehyde dehydrogenase (NAD+) activity (1); succinylglutamate-semialdehyde dehydrogenase (NAD+) activity (1); 2,5-dioxovalerate dehydrogenase (NAD+) activity (1); 3-aminopropanal dehydrogenase (NAD+) activity (1); acetaldehyde dehydrogenase (NAD+) activity (1)
Aspect: molecular function
Evidence codes: IBA biological aspect of ancestor; IEA electronic annotation

Genes annotated directly (1):
- PA1027 (aldehyde dehydrogenase): enables, IEA

Genes annotated directly: enables, IBA (8):
- aruD (N-succinylglutamate 5-semialdehyde dehydrogenase)
- PA0219 (aldehyde dehydrogenase)
- PA0366 (coniferyl aldehyde dehydrogenase)
- PA4189 (aldehyde dehydrogenase)
- PA4631 (hypothetical protein)
- PA5312 (aldehyde dehydrogenase)
- PA5343 (hypothetical protein)
- wbpK (NAD-dependent epimerase/dehydratase)

Further genes annotated to more specific terms (12):
adhC, betA, betB, davD, fdhA, hpcC, PA2125, PA2217, PA3504, PA4073, PA4899, putA
